STAT3 (signal transducer and activator of transcription 3) (part 1 of 5)
Homo sapiens, UniBind robust binding sites

Method: ChIP-seq peaks with a well-placed motif match, within 1000 bases of a transcription start site; from most of the collection's experiments

Genes with a site, most supported first (11542):
ENO1, ENO1-AS1, MAD2L2, MIIP, RNU1-1, AL137802.2, HNRNPR, GALE, ENSG00000289452, MAP3K6, MED18, TRNAU1AP, EPB41, TXLNA, S100PBP, YARS1, ZNF362, THRAP3, LOC130932201, TMEM53, ARMH1, PLK3, YIPF1, DHCR24, AC096536.2,
LOC101926907, CDC7, GCLM, SLC44A3-AS1, EXTL2, SLC30A7, AC104506.1, PSMA5, CSF1, LAMTOR5, LAMTOR5-AS1, RAP1A, RNVU1-2, MIR6077, ENSG00000206828, LINC00869, ANP32E, ENSG00000203804, ENSG00000289457, MCL1, LOC107985203, SLC39A1, CREB3L4, AL358472.3, ADAR,
PMVK, AL451085.1, EFNA1, MUC1, LAMTOR2, LMNA, SLC25A44, AIM2, TAGLN2, ENSG00000289141, C1orf226, TMCO1, UCK2, KIAA0040, IVNS1ABP, ENSG00000273004, CHI3L1, RBBP5, AL137789.2, CD46, ENSG00000203709, AC092803.4, ENSG00000270598, LIN9, TRIM17,
COA6, COA6-AS1, LINC01132, LINC01348, HEATR1, CEP170, AL513303.1, ENSG00000242147, SKIDA1, AL358780.1, ENKUR, ACBD5, SVIL, HNRNPF, DEPP1, CSTF2T, UBE2D1, AL133551.1, DDX21, HK1, ANXA7, POLR3A, ENTPD1-AS1, SLC25A28, ENSG00000260475,
NOLC1, NFKB2, HABP2, RNH1, IRF7, ZBED5, ZBED5-AS1, PARVA, LDHA, E2F8, HIPK3, DDB2, SELENOH, ENSG00000254732, FAM111A, ROM1, EML3, B3GAT3, ATL3, TRPT1, NUDT22, RPS6KA4, ENSG00000290057, ENSG00000289259, ENSG00000290026,
EFEMP2, SYT12, TSKU, TSKU-AS1, INTS4, HIKESHI, TAF1D, BKGD, ENSG00000284057, VWA5A, SPA17, SIAE, DDX25, PUS3, LINC02098, ARHGAP32, AC005865.2, ENSG00000291189, TIGAR, LTBR, MLF2, C1RL, C1RL-AS1, PEX5, AC018653.1,
ETV6, EPS8, IPO8, AC012673.1, ALG10B, ENSG00000273015, SCAF11, ENSG00000289046, SLC38A2, DDX23, COX14, AC074032.1, LIMA1, KRT80, MAP3K12, CD63, CD63-AS1, SMARCC2, AC073896.4, LINC03235, HELB, NUP107, LOC100507250, TBC1D15, SOCS2,
SOCS2-AS1, CFAP54, ENSG00000257221, SLC8B1, SDSL, ORAI1, AC084018.1, LOC105370047, BRI3BP, RASL11A, MTIF3, ENSG00000289827, BRCA2, ZAR1L, RFXAP, ENSG00000289852, TPT1, ENSG00000170919, EBPL, DIS3, PIBF1, TMTC4, ENSG00000289594, GAS6, CHAMP1,
TEP1, LRP10, IRF9, SDR39U1, ENSG00000258744, NUBPL, ENSG00000257155, ENSG00000151327, ARF6, ENSG00000214900, ENSG00000289626, ZNF410, ACYP1, FOS, UBR7, GON7, AL049839.3, TJP1, AC022613.2, UBR1, MFAP1, TRIM69, ENSG00000259354, DTWD1, FAM227B,
RAB27A, TLN2, PLEKHO2, ENSG00000249240, UACA, ENSG00000261423, IDH3A, BTBD1, MIR4515, SEMA4B, IQGAP1, CHD2, MIR3175, LUNAR1, E4F1, PRSS27, SRRM2, SRRM2-AS1, PRSS22, AC003965.2, LOC124900372, LINC01569, SMG1, ENSG00000260352, ERI2,
EEF2K, ENSG00000205534, ENSG00000279583, ENSG00000238045, MVP, ENSG00000280211, HSD3B7, NLRC5, GINS3, AC009118.2, ATP6V0D1, ATP6V0D1-DT, ENSG00000260156, AC099524.1, ENSG00000289733, GSE1, AC126696.1, VPS9D1, TUBB3, AC092143.2, DRC4, TLCD2, C1QBP, NLGN2, TMEM256,
ENSG00000262481, ZBTB4, ENSG00000181222, TNFSF13, SMCR8, TOP3A, TNFAIP1, IFT20, FLOT2, AC024267.6, ENSG00000290928, ACACA, TADA2A, MLLT6, AC006449.2, PSMB3, CWC25, MIR4727, PSMD3, STAT3, BECN1, PSME3, MIR6781, DHX8, ENSG00000263293,
SRSF1, ENSG00000266086, ENSG00000290039, USP32, CYB561, SMARCD2, DDX5, CEP95, ENSG00000227036, SLC16A5, JPT1, H3-3B, UNK, MIR4738, AC087289.5, FBF1, SEPTIN9, ENSG00000267737, SOCS3, SOCS3-DT, CANT1, CYBC1, AC132938.6, TGIF1, ENSG00000177337,
AP002478.2, NDUFV2, ENSG00000265257, ENSG00000288939, KDSR, KDSR-DT, ENSG00000267530, LOC101928450, MED16, RNU6-9, R3HDM4, SBNO2, KLF16, MKNK2, GADD45B, LRG1, ENSG00000267385, DPP9, PLIN3, LDLR, DNAJB1, NR2F6, GDF15, SSBP4, PEPD,
ZNF302, SCGB2B2, ENSG00000279329, ZNF181, AC020910.5, GRAMD1A, ENSG00000269303, LSR, IGFLR1, ZNF540, ZNF571, NUMBL, COQ8B, GSK3A, ENSG00000279539, ENSG00000213904, CXCL17, ZNF227, PVR, CBLC, RELB, CLASRP, IRF2BP1, CCDC9, ENSG00000278999,
NOP53, SACK1E, SNRNP70, VRK3, ZNF473, TSEN34, LENG9, AC010327.5, AC010327.7, ZNF865, ZNF787, ZNF460, ZNF460-AS1, NOL10, RN7SL832P, AC009486.1, RDH14, LDAH, SF3B6, FAM228B, NCOA1, AC104695.4, SLC30A6, SLC30A6-DT, SPTBN1,
RPS27A, CLHC1, EHBP1, SNRNP27, POLE4, MAT2A, PARTICL, TMEM87B, AC093675.1, CLASP1, NIFK-AS1, IWS1, DARS1, DARS1-AS1, DUSP19, HSPE1, HSPD1, HSPE1-MOB4, CASP8, BMPR2, AC064836.3, PIKFYVE, KANSL1L, AC006994.2, AC122136.1,
SP110, PTMA, PPP1R7, PASK, LINC01730, GPCPD1, XRN2, AL117332.1, NXT1, ENSG00000234832, HM13-AS1, ASXL1, EDEM2, TOP1, RNU6ATAC38P, ZNFX1, ZFAS1, SNORD12C, ENSG00000274760, ENSG00000277830, LINC01270, LINC01271, AL357033.3, YTHDF1, PTK6,
AL355803.1, HEMK2, TIAM1, PAXBP1, EPCIP-AS1, ENSG00000159216, ENSG00000234703, ENSG00000205622, MX1, DGCR8, TRMT2A, RANBP1, CABIN1, SNRPD3, GUCD1, GGT1, KIAA1671, Z99774.1, MIATNB, ENSG00000275942, ENSG00000276991, CHEK2, HSCB, APOL2, C1QTNF6,
MAFF, MRTFA, LOC124905134, BX539320.1, CIMAP1B, BHLHE40, SETD5, HRH1, RAB5A, EFHB, NKIRAS1, MYD88, LOC105377035, ENSG00000252409, ENSG00000186448, ENSG00000233509, SMARCC1, DHX30, GPX1, AC096920.1, DCAF1, POC1A, SPATA12, ARF4, ENSG00000272146,
CGGBP1, TFG, SENP7, NFKBIZ, ARHGAP31-AS1, PARP9, DTX3L, SLC49A4, HSPBAP1, ACP3, ANAPC13, CEP63, ENSG00000288700, STAG1, STAG1-DT, DZIP1L, NME9, ATR, RNA5SP146, AC092944.1, TERC, Telomerase-vert, EIF4G1, BCL6, ENSG00000289331,
ENSG00000290021, ENSG00000214145, UVSSA, N4BP2, ENSG00000205794, RBM47, CEP135, EXOC1-AS1, SDAD1, AFF1, ENSG00000284968, AC019131.1, EIF4E, UBE2D3, ENSG00000246560, CFI, ENSG00000285330, ALPK1, USP53, ENSG00000178636, ELF2, ENSG00000288785, NDUFC1, NAA15, SAP30,
SAP30-DT, IRF2, IRF2-DT, AC099343.4, TARS1, ENSG00000249572, NADK2, OSMR, ENSG00000249740, IL6ST, IL6ST-DT, ACTBL2, CENPH, ENSG00000280187, CHD1, LOC100289230, DCP2, LMNB1, LMNB1-DT, SLC22A4, IRF1, CDKL3, TGFBI, BRD8, KIF20A,
ENSG00000289267, CTNNA1, SYNPO, CREBRF, PHYKPL, ZFP62, DUSP22, LINC01600, LINC02521, SERPINB1, SSR1, MAK, HIVEP1, DEK, H4C1, ENSG00000291336, H2BC4, H4C5, HCG15, FLOT1, ENSG00000272273, GTF2H4, ENSG00000288473, LSM2, SNORD48,
SNHG32, CFB, PSMB9, BRD2, AL645941.1, TAPBP, SNRPC, MDFI, CCND3, C6orf132, GTPBP2, MAD2L1BP, CEP162, PNRC1, CCNC, REV3L, TRAF3IP2-AS1, BCLAF1, LOC124901408, MAP3K5, IFNGR1, HIVEP2, AIG1, ENSG00000229017, PPIL4,
FBXO5, AL080276.2, MTRF1L, AL627422.2, DAGLB, ETV1, MALSU1, PRR15, ENSG00000223813, ZNRF2, KBTBD2, ENSG00000225969, POR, MIR4651, YWHAG, PTPN12, PDAP1, BUD31, GNB2, NAMPT, NAMPT-AS1, LINC02577, DNAJB9, THAP5, ENSG00000224897,
SND1, ENSG00000240790, TNPO3, TPI1P2, MTPN, ZC3HAV1, SSBP1, WEE2-AS1, GSTK1, ACTR3C, PPP1R3B, NEIL2, CTSB, POLR3D, MIR320A, CCAR2, TRIM35, PTK2B, ELP3, UBXN8, MAK16, ENSG00000253330, CEBPD, RB1CC1, ENSG00000288818,
BPNT2, ASPH, MIR4470, NBN, ENSG00000253669, EIF3E, EMC2, NUDCD1, ENY2, PCAT2, MYC, GSDMC, CYRIB, ENSG00000253720, GSDMD, JAK2, RANBP6, LURAP1L-AS1, AQP3, RUSC2, SPTLC1, SH2D3C, PTPA, AL161785.2, LOC124900275,
ASS1, AL672277.1, SLC25A6, EIF2S3, USP9X, DDX3X, TIMP1, PIM2, KANTR, FAAH2, PGK1, MORC4, IL13RA1, PLEKHN1, SKI, AL139246.4, RERE, DFFA, MTHFR, CLCN6, TMEM51, TMEM51-AS1, AL451042.1, ENSG00000291077, BX284668.6,
ENSG00000290122, UBR4, CLIC4, TMEM222, PHACTR4, RCC1, SNHG3, SRSF4, KHDRBS1, EIF3I, TMEM234, RRAGC, RRAGC-DT, CAP1, CITED4, HIVEP3, MED8, SZT2, EIF2B3, PDZK1IP1, NRDC, ENSG00000224680, CPT2, NDC1, TCEANC2,
TMEM59, MIR4781, OMA1, AL035411.3, LINC02777, ALG6, PGM1, ENSG00000235200, ANKRD13C, ANKRD13C-DT, PIGK, ENSG00000289212, DNAJB4, AC103591.3, GBP3, LOC105378842, ZNF326, ENSG00000228175, SLC44A3, AL683887.1, GNAI3, ENSG00000290117, AHCYL1, CHI3L2, LINC02884,
MAGI3, PTGFRN, AL157904.1, WARS2, WARS2-AS1, SEC22B, RNVU1-27, VPS45, ENSG00000285184, SETDB1, THEM4, S100A3, S100A4, S100A14, SLC27A3, TMEM79, SMG5, MIR9-1HG, IQGAP3, IFI16, DEDD, HSPA6, ATF6, ATF6-DT, RGS5,
NUF2, LOC127814295, LINC01363, TIPRL, SCYL3, RABGAP1L, ENSG00000273062, ABL2, AXDND1, TOR1AIP1, AL353708.3, LINC01686, TPR, ODR4, RO60, UCHL5, CDC73, ZNF281, AC104461.1, INAVA, ELF3, ENSG00000234678, AL691482.3, BTG2, NUCKS1,
RAB29, AC119673.1, SLC41A1, ENSG00000286619, DYRK3, DYRK3-AS1, DTL, INTS7, AC092803.1, ATF3, PTPN14, ENSG00000227925, DEGS1, DNAH14, SNAP47, C1orf198, ENSG00000223393, NTPCR, KCNK1, ENSG00000289305, TBCE, LOC124904559, LYST, LGALS8, LGALS8-AS1,
SDCCAG8, ENSG00000224727, PITRM1, ENSG00000289994, ENSG00000229672, MANCR, ENSG00000238266, LINC00706, ENSG00000285845, ENSG00000289920, VIM, ARL5B, KIAA1217, AL356113.1, PDSS1, SELENOOLP, ENSG00000279212, AL160291.1, MAP3K8, ENSG00000289874, ITGB1-DT, CUL2, RNU6ATAC11P, CTNNA3, SGPL1,
ENSG00000289738, DNAJC9, DNAJC9-AS1, USP54, PPIF, CFL1P1, ANKRD22, CPEB3, MARCHF5, KIF11, MYOF, FRA10AC1, SORBS1, TLL2, R3HCC1L, DNMBP, TRIM8, SFR1, MXI1, SMNDC1, CASP7, ENSG00000230165, ABLIM1, TACC2, IFITM3,
PTDSS2, LOC124906938, RPLP2, TSPAN4, CTSD, TSSC4, CARS1, AC108448.3, NUP98, PGAP2, SMPD1, DENND2B, CTR9, MICAL2, SAA2, RNA5SP333, SAA2-SAA4, SAA1, RNA5SP334, TSG101, ENSG00000289499, UEVLD, CD59, ENSG00000255427, TRIM44,
ALKBH3-AS1, AC087521.3, KBTBD4, NDUFS3, UBXN1, MARK2, CDCA5, ZFPL1, VPS51, ZNHIT2, AP003068.3, ENSG00000278952, SLC25A45, MALAT1, LTBP3, ZNRD2, ENSG00000260233, CFL1, BANF1, EIF1AD, DPP3, ENSG00000255517, MRPL48, PAAF1, COA4,
RAB30, CCDC90B, ENSG00000255234, CTSC, LOC101929174, CASP4, DIXDC1, PIH1D2, NKAPD1, NNMT, RBM7, C11orf71, ENSG00000255663, ENSG00000289553, TRIM29, ARHGEF12, UBASH3B, RAD52, TEAD4, FERRY3, RAD51AP1, C12orf57, U47924.2, LINC02366, BORCS5,
LOH12CR2, APOLD1, RECQL, GOLT1B, ENSG00000255968, ERGIC2, CAPRIN2, LINC00941, AC010198.1, ENSG00000233381, ALG10, CPNE8, SLC38A2-AS1, CCNT1, ARF3, ENSG00000272822, KRT5, KRT8, TNS2, ATF7, ATF7-NPFF, RPS26, AC034102.3, NABP2, STAT2,
BAZ2A, DDIT3, MBD6, AGAP2-AS1, LEMD3, LOC124902953, AC073530.1, MDM2, TMTC2, AC091214.1, CLLU1, ENSG00000266923, CRADD, RNU4-41P, GAS2L3, AC089983.2, TCP11L2, RIC8B, ENSG00000257545, MTERF2, AC087893.2, ALKBH2, GPN3, FAM216A, PTPN11,
B3GNT4, ABCB9, KMT5A, ENSG00000279087, LOC100420119, MPHOSPH8, GJA3, SLC46A3, ENSG00000225039, UBE2L5, HMGB1, RFC3, DCLK1, AL138963.4, FNDC3A, AL161421.1, ENSG00000176124, DLEU2, WDFY2, GPR180, TM9SF2, ENSG00000203441, EFNB2, ENSG00000289010, RAB20,
CARS2, ING1, PARP2, AL355075.4, RPPH1, TOX4, RAB2B, METTL3, BCL2L2, BCL2L2-PABPN1, NRL, CHMP4A, ENSG00000254692, GMPR2, NEDD8, NEDD8-MDP1, TINF2, ENSG00000289979, AP4S1, STRN3, BAZ1A-AS1, PPP2R3C, PRORP, ENSG00000258790, SEPTIN7P1,
NFKBIA, SLC25A21, SLC25A21-AS1, SAV1, ENSG00000289866, ENSG00000258711, PSMC6, FERMT2, ENSG00000258503, GCH1, ENSG00000258469, PSEN1, ENSG00000259687, LINC02288, CEP128, SERPINA3, ENSG00000258404, HSP90AA1, ZBTB42, CDCA4, LOC124903398, SLC12A6, SPRED1, LOC105370777, LOC105376713,
INO80, RTF1, TMEM87A, GANC, SNAP23, TTBK2, TGM5, BLOC1S6, ENSG00000260170, DUT, DUT-AS1, USP8, AC018926.2, LINC03065, MIR2116, ANXA2, ENSG00000259370, CSNK1G1, ZNF609, RNU5B-1, DENND4A, ENSG00000260173, PARP6, BBS4, HIGD2B,
PRMT2IP, ENSG00000278991, ENSG00000288592, ENSG00000270919, MIR5572, AC105339.6, SNHG21, AEN, FANCI, U7, UNC45A, PRC1, VPS33B, VPS33B-DT, ENSG00000284946, AC068831.6, ENSG00000259341, SPATA41, MPG, RAB40C, SSTR5, SSTR5-AS1, UQCC4, ENSG00000278987, LINC00921,
ENSG00000290183, LOC105371062, PPL, ENSG00000261759, LYRM1, DCUN1D3, SMG1P3, ENSG00000291073, COG7, LOC124903667, UBFD1, EARS2, NUPR1, CD2BP2, ENSG00000260219, SEPHS2, ZNF747, ZNF747-DT, ENSG00000261459, AC135050.5, KRABD5, CAPNS2, MIR3935, CES2, NOL3,
NUTF2, CENPT, CDH3, CDH3-AS1, DDX19B, ENSG00000260537, DHX38, TXNL4B, LINC01572, KLHDC4, PIEZO1, ENSG00000279040, MNT, RAP1GAP2-AS1, DERL2, MIS12, ENSG00000288748, ENSG00000288929, AC135178.4, COX10, COX10-DT, PEMT, AC020558.1, ENSG00000262681, SPECC1,
LOC124903956, SPAG5, ENSG00000227543, ENSG00000277511, KRT15, EIF1, CNTNAP1, CCR10, PTGES3L-AARSD1, RUNDC1, PTGES3L, LOC124904138, RNU6-406P, MIR2117HG, MIR2117, MAP3K14, AC068234.3, NME2, CUEDC1, MKS1, LPO, LOC105371841, SEPTIN4-AS1, PRR11, SKA2,
MED13, ENSG00000289293, STRADA, CCDC47, DDX42, SOX9-AS1, GPRC5C, FDXR, GALK1, SRP68, AC111170.1, LINC01993, ENSG00000289922, C1QTNF1, NPLOC4, PPP4R1, GNAL, IMPA2, KCTD1, ZSCAN30, ZNF271P, AC011815.1, ZNF24, INO80C, ENSG00000267140,
ENSG00000289891, MOCOS, COSMOC, EPG5, IER3IP1, ENSG00000267228, POLI, ENSG00000277324, AC090409.1, AC021594.2, HSBP1L1, FSTL3, ELANE, MIDN, CIRBP, CIRBP-AS1, SPPL2B, LSM7, GNA15, ICAM1, KRI1, ZNF799, ENSG00000268744, DHPS, ENSG00000285589,
JUNB, IER2, AC011446.3, ENSG00000267519, ENSG00000141858, CYP4F11, TPM4, GTPBP3, BST2, BISPR, PGLS, PGLS-DT, GATAD2A, C19orf12, ENSG00000289030, PDCD5, FXYD3, MIR6887, KMT2B, TBCB, POLR2I, SPINT2, PSMD8, MAP4K1, EIF3K,
PLEKHG2, AKT2, SERTAD3, SERTAD3-AS1, SNRPA, ACTMAP, ZNF575, LYPD5, ZNF221, ERCC1, PRKD2, SLC1A5, MIR3191, AC008532.1, CARD8, CARD8-AS1, CYTH2, LOC105372430, MAMSTR, NUCB1, TEAD2, DKKL1, PIH1D1, BCL2L12, IRF3,
RNU6-841P, JOSD2, ZNF888, ENSG00000269646, ZNF331, ZNF524, FIZ1, ZSCAN5A, ZNF419, ENSG00000268107, ZNF551, ENSG00000269026, ZNF446, AC012313.7, RPL23AP79, AC144450.1, RPS7, LOC124907726, ENSG00000289300, ENSG00000236008, TAF1B, HPCAL1, LOC101929691, LAPTM4A, ENSG00000223734,
DNAJC27, DNAJC27-AS1, ENSG00000289567, HADHA, HADHB, EIF2B4, SNX17, LOC105374378, BABAM2, RBKS, SPAST, SULT6B1, CEBPZOS, CYP1B1, CYP1B1-AS1, AC009229.1, SRBD1, ENSG00000228481, TTC7A, MCFD2, EPCAM, MSH6, ACYP2, ENSG00000289065, CIMIP6,
VRK2, AC068193.1, SPRED2, LOC105369167, GFPT1, C2orf42, ZNF638, SPR, AUP1, HTRA2, EVA1A-AS, TMSB10, RNU2-63P, LOC105374852, EIF2AK3, LOC105373496, KANSL3, MITD1, MRPL30, AC017002.6, TMEM185B, PLEKHB2, LYPD1, UBXN4, ORC4,
MBD5, NMI, NR4A2, TANC1, DYNC1I2, GTF3C3, ORC2, ENSG00000183308, CFLAR, NOP58, RNU6-474P, ENSG00000227946, ABCA12, CTDSP1, LOC105373888, SCYGR1, RAB17, RAB17-DT, AC012076.1, AC093585.1, FKBP1A, ENSG00000274322, MIR6869, ENSG00000241690, C20orf141,
ENSG00000274949, MAVS, CRLS1, MCM8-AS1, AL050403.2, RIN2, CST3, ZNF337, ENSG00000226465, GDF5, CEP250, MIR1289-1, PLCG1, PLCG1-AS1, PI3, SLC9A8, ENSG00000236352, RAE1, PMEPA1, NKILA, CABLES2, ENSG00000273812, ENSG00000289634, STMN3, ASMER1,
LOC105369292, USP25, C21orf91, AP001596.1, EVA1C, IFNAR2, IFNAR2-IL10RB, ENSG00000223799, IL10RB, TMPRSS3, TMEM97P1, ITGB2, PRMT2, MRPL40, CRKL, LZTR1, AC002470.1, TOP3B, IGLVI-42, NF2, ENSG00000249590, Z82244.1, APOL6, MYH9, ENSG00000287236,
TNRC6B, ACO2, LOC730668, ENSG00000197182, EGOT, ENSG00000275981, LOC102723663, ANKRD28, AC090945.1, LINC01985, OSBPL10, AC099541.1, ABHD5, DAG1, GNAI2, HEMK1, CISH, MAPKAPK3, ABHD14B, ENSG00000272762, ITIH4, AC115282.2, APPL1, HESX1, KCTD6,
AC116036.2, PTPRG, FRMD4B, C3orf38, ENSG00000285635, PHLDB2, CCDC14, LOC105374088, ENSG00000280053, RPN1, ISY1, ISY1-RAB43, ENSG00000288996, MRPL3, LOC105374114, ENSG00000214289, CEP70, AC117383.1, PLSCR4, ENSG00000279320, PLSCR1, TM4SF1, TM4SF1-AS1, ENSG00000244541, CCNL1,
IFT80, SMC4, PDCD10, SERPINI1, MECOM, ECT2, LPP, LPP-AS2, LOC102724877, ENSG00000231770, AC069213.1, AC128709.1, ZNF141, ENSG00000248564, AC079140.6, PCGF3-AS1, FGFRL1, RNF4, MRFAP1, S100P, ENSG00000279859, WDR1, AC108471.3, LIMCH1, NFXL1,
TEC, ENSG00000283156, ENSG00000290817, POLR2B, RUFY3, RNU6-784P, AC009570.1, LOC107986208, G3BP2, CCNI, ENSG00000289496, MRPL1, BMP2K, BMP2K-DT, HNRNPD, ENSG00000272677, SEC31A, C4orf36, PYURF, PIGY, PIGY-DT, HERC3, SLC39A8, SLC9B2, BDH2,
CASP6, GAR1, GAR1-DT, SNHG8, SNORA24, NOAZFP, AC093817.2, PALLD, HPF1, WWC2, WWC2-AS2, AC074194.1, ENSG00000248925, PDCD6, PDCD6-AHRR, MARCHF6-DT, MYO10, SUB1, LOC124900957, RAD1, BRIX1, AC008875.3, MRPS30, MRPS30-DT, ANKRD55-AS1,
PDE4D, KIF2A, ENSG00000288643, MAST4, ENSG00000229666, F2RL1, ENSG00000289924, JMY, RASA1, AC123595.2, PJA2, NREP, PPIC, ENSG00000249996, ZNF608, GRAMD2B, ZCCHC10, ENSG00000287054, UBE2B, ENSG00000273345, SAR1B, DDX46, FAM13B, ENSG00000246323, STING1,
ANKHD1-DT, ANKHD1, ANKHD1-EIF4EBP3, SRA1, CD14, TMCO6, ENSG00000288892, TCERG1, ENSG00000241907, ENSG00000253852, SAP30L, SAP30L-AS1, HAVCR2, MED7, RNF145, ENSG00000288737, STC2, LINC01411, FAF2, RN7SL684P, TSPAN17, ZNF354A, LOC102725231, ENSG00000287265, RIPK1,
ENSG00000272277, ENSG00000270504, FARS2-AS1, LOC105374901, DSP-AS1, TXNDC5, ENSG00000285219, NUP153, ENSG00000272269, ENSG00000289981, ENSG00000289368, H2AC6, H3C6, H1-3, H4C8, ENSG00000289447, AL358933.1, ZSCAN16-AS1, ZSCAN31, ENSG00000289467, ENSG00000290051, HLA-E, LINC02569, PSORS1C1, MICA,
ENSG00000288587, DDX39B, DDX39B-AS1, NEU1, PSMB8-AS1, PSMB8, RPL10A, FKBP5, ZFAND3, ZFAND3-DT, UNC5CL, UBR2, DST, BEND6, CDC50A, TMEM30A-DT, ZNF292, ENSG00000226455, RN7SKP110, PNISR, ENSG00000228506, LINC02541, EEF1DP5, LAMA2, VNN3P,
ABRACL, STX11, STXBP5-AS1, ENSG00000289851, RAET1E, ENSG00000285991, ARID1B, Z97205.1, SFT2D1, LOC100289495, MPC1, ENSG00000261420, AC093627.1, DNAAF5, SNX13, ENSG00000279048, SKAP2, AVL9, LSM5, MATCAP2, ENSG00000224547, AC004870.2, SEC61G, SEC61G-DT, TMEM248,
CLDN4, RFC2, HSPB1, ENSG00000233491, STEAP4, SDHAF3, ZNF655, ENSG00000272647, PPP1R35, PPP1R35-AS1, AGFG2, DNAJC2, PSMC2, AC005050.3, CCDC71L, PNPLA8, CAV2, ING3, GPR37, IMPDH1, TMEM209, SSMEM1, LINC-PINT, AKR1B10, AKR1B15,
CYREN, AC083862.3, STMP1, MRPS33, TPK1, EZH2, ENSG00000286171, AC073140.2, LRRC61, ENSG00000188707, ZNF775, SLC4A2, ARHGEF10, ERI1, ENSG00000248538, LONRF1, FGL1, INTS10, CHILL1, TNFRSF10D, TNFRSF10A, TNFRSF10A-DT, LOXL2, KAT6A, SLC20A2,
ENSG00000290028, SPIDR, SDCBP, RPS5P5, INTS8, NDUFAF6, CFAP418, RNF19A, AP001208.1, LINC00536, ATAD2, NTAQ1, PVT1, SLC45A4, LY6K, VPS28, KANK1, SPATA6L, NFIB, BNC2, DENND4C, RPS6, C9orf72, RIGI, CHMP5,
BAG1, DCAF12, FANCG, TJP2, TRPM6, TLE1, TLE1-DT, UBQLN1, UBQLN1-AS1, NAA35, SPIN1, ENSG00000289123, CENPP, NOL8, IPPK, ZNF484, AL359710.1, ZNF189, MRPL50, TXN, PRPF4, CDC26, RAB14, RBM18, MRRF,
FPGS, SLC25A25, AL360268.1, TRUB2, COQ4, LINC01503, PNPLA4, SHROOM2, ASB9, Y_RNA, POLA1, TAB3, ENSG00000288759, FTSJ1, RBM3, AC115618.1, TFE3, RLIM, GLA, HNRNPH2, MORF4L2, ENSG00000231154, CUL4B, C1GALT1C1, MTMR1,
IKBKG, FUNDC2, LINC01409, ENSG00000291215, AURKAIP1, ARHGEF16, HES2, CAMTA1, ENSG00000237436, H6PD, LZIC, NMNAT1, AL357140.2, DNAJC16, ENSG00000227959, EPHA2, SDHB, EMC1-AS1, ENSG00000158747, TMCO4, ID3, GRHL3, SYF2, AL031432.4, ENSG00000284657,
ENSG00000252190, LOC124900433, RPS6KA1, SFN, STX12, AL020997.2, FAM167B, AC114489.1, ZMYM6, ZMYM1, ENSG00000271741, ZMYM4, ADPRS, STK40, MIR6732, UTP11, CCDC24, SLC6A9, LOC107984948, DMAP1, RNU5D-1, KIF2C, NSUN4, MOB3C, EFCAB14,
ENSG00000290081, CDCP2, PARS2, TACSTD2, ENSG00000290013, NFIA, LINC01359, GNG12-AS1, USP33, FUBP1, MGC27382, IFI44L, AC092807.3, KYAT3, RBMXL1, GBP2, BCAR3, PALMD, SLC71A1, ENSG00000288826, TRMT13, SASS6, LOC101928334, PRMT6, TMEM167B,
TMEM167B-DT, PSRC1, AMIGO1, ENSG00000261595, AL390242.1, AL390066.1, RNVU1-2A, RNVU1-31, PIAS3, LIX1L-AS1, RBM8A, ENSG00000280778, ENSG00000289565, RNVU1-6, ENSG00000233396, AC239799.2, CHD1L, RNVU1-7, BOLA1, H2AC21, MTMR11, TARS2, ADAMTSL4, MIR4257, CTSS,
RPS27AP6, CERS2, AL590133.1, LYSMD1, ENSG00000163156, ZNF687-AS1, PSMB4, AL589765.4, S100A10, AL450992.1, S100A9, S100A2, SNAPIN, AL358472.4, RPS27, FLAD1, ADAM15, ENTREP3, SCAMP3, RUSC1, RUSC1-AS1, GON4L, SYT11, RIT1, TSACC,
CCT3, GPATCH4, BCAN-AS2, MRPL24, ENSG00000289484, LOC101928264, ENSG00000290105, PIGM, PEA15, NDUFS2, UQCRBP2, UAP1, ENSG00000259788, STYXL2, MPZL1, GPR161, VAMP4, METTL13, AL139142.1, MRPS14, RASAL2, RASAL2-AS1, TOR3A, MR1, Metazoa_SRP,
ENSG00000289573, RNASEL, LAMC2, SMG7-AS1, PTGS2, ENSG00000273129, ASPM, LAD1, AC119427.1, PHLDA3, NAV1, ENSG00000228288, AC098934.4, RABIF, KLHL12, ENSG00000288925, BTG2-DT, ZC3H11A, ZBED6, SNRPE, AL592146.1, GOLT1A, PPP1R15B, ENSG00000288934, MDM4,
NUAK2, AC244034.2, EIF2D, YOD1, ENSG00000224260, LAMB3, HHAT, LINC00467, ENSG00000287033, AL356310.1, FLVCR1, FLVCR1-DT, RRP15, CAPN8, TP53BP2, ENSG00000288999, SEPTIN7P13, ENSG00000291068, AC099066.1, SDE2, ENSG00000289341, ZNF678, TRIM11, AL139288.1, H2AC25,
H2BC26, AL161640.1, LNCATV, ARID4B, GGPS1, B3GALNT2, FH, KMO, AKT3, DRC8, ZNF670-ZNF695, ZNF670, ZNF669, ENSG00000290683, ZNF496-DT, ENSG00000289728, ZNF672, ZNF692, NET1, ENSG00000232807, ENSG00000270811, CDNF, HSPA14, MSANTD7, TRDMT1,
CACNB2, PLXDC2, LOC124902388, MLLT10, LOC124902403, LYZL2, EPC1, ENSG00000233825, NRP1, ZFAND4, NCOA4, LOC105378305, CCDC6, SRGN, TYSND1, PPA1, ENSG00000288559, NDST2, ADK, KAT6B, RNA5SP321, AC012560.1, TSPAN14, ENSG00000226659, ENSG00000280134,
ADIRF, IFIT3, TNKS2, TNKS2-DT, IDE, PAWRP1, ALDH18A1, TM9SF3, ZDHHC16, EXOSC1, MMS19, UBTD1, ZFYVE27, NANOGP6, OLMALINC, ENSG00000289301, PPRC1, NT5C2, GSTO1, ENSG00000228261, ITPRIP, CFAP58, CFAP58-DT, AL360182.2, PLEKHS1,
CCDC186, MIR2110, TIAL1, AC063960.1, LINC00601, AL592071.1, ENSG00000289568, IFITM2, ENSG00000288681, ENSG00000287935, SLC67A1-AS, TRIM22, EIF3F, TRIM66, RPL27A, TMEM41B, WEE1, AC011092.3, AMPD3, MIR6124, ENSG00000254791, SERGEF, SLC17A6, SLC17A6-DT, FANCF,
SVIP, AC006299.1, C11orf91, PDHX, APIP, AC090692.3, MIR3973, ACCS, ZNF408, ARHGAP1, PACSIN3, PSMC3, CELF1, MIR3161, CNOT12, SLC43A3, TIMM10, ZDHHC5, CTNND1, OR9Q1, RNU6-899P, PATL1, RPLP0P2, ASRGL1, AP003306.2,
TUT1, ENSG00000255508, INTS5, WDR74, RNU2-2, SLC3A2, PLAAT3, OTUB1, PRDX5, TRMT112, SNX15, POLA2, ENSG00000285816, AP000944.6, FRMD8, MAP3K11, RELA, RELA-DT, MUS81, FIBP, FOSL1, PACS1, AP006287.2, RIN1, RBM4B,
KDM2A, POLD4, GSTP1, TCIRG1, ENSG00000289908, FADD, ENSG00000255539, DHCR7, FAM86C1P, ENSG00000291186, NUMA1, LRRC51, LRTOMT, CLPB, STARD10, POLD3, SERPINH1, USP35, KCTD21, TENM4-AS1, RAB30-DT, PCF11, ENSG00000254699, ENSG00000280307, SMCO4,
MED17, CEP57, YAP1, ENSG00000270868, BIRC3, TMEM123, TMEM123-DT, DCUN1D5, CASP1, ENSG00000255221, ENSG00000290797, SLN, SLC35F2, AP002840.1, ZW10, CEP164, AP000892.1, DDX6, VPS11, LOC124902769, H2AX, DPAGT1, ENSG00000289124, USP2, USP2-AS1,
MIR100HG, ENSG00000229386, ENSG00000290695, ENSG00000278215, ETS1, MIR6090, VPS26B, NCAPD3, KDM5A, CCDC77, LOC124902860, TSPAN9, AKAP3, NDUFA9, ENSG00000255639, CD9, ZNF384, ENSG00000289303, COPS7A, AC125494.3, ENSG00000288814, RNU7-1, EMG1, PHB2, ENSG00000290146,
C1S, APOBEC1, LINC02367, AC009533.3, AC009533.4, LOC105369728, ENSG00000291107, ENSG00000256803, CLEC9A, TMEM52B, CREBL2, FAM234B, H4C16, AC007655.1, ARHGDIB, DERA, AC022509.3, C12orf71, PPFIBP1, ENSG00000256056, ETFBKMT, FGD4, AMIGO2, AC008083.2, HDAC7,
AC121338.1, ENSG00000258017, TUBA1C, ENSG00000258101, NCKAP5L, BCDIN3D-AS1, RACGAP1, AC008147.1, LARP4, SLC11A2, EIF4B, TNS2-AS1, SLC61A1, PFDN5, ENSG00000288663, AAAS, AC076968.1, HOXC6, HOXC4, ENSG00000273046, CBX5, COPZ1, DNAJC14, TMEM198B, DGKA,
PA2G4, RPL41, ZC3H10, ESYT1, AC034102.6, MYL6B, CS, ENSG00000257303, HSD17B6, PRIM1, ARHGAP9, MARS1, TSPAN31, TSFM, MON2, MIRLET7IHG, AC048341.2, RXYLT1, AC135279.4, RASSF3-AS1, TBC1D30, AC026124.2, RPL21P18, BEST3, RAB21,
LNCOG, CSRP2, AC124784.1, AC010201.3, AC010201.1, ATP2B1, ATP2B1-AS1, EEA1, TMCC3, LINC02410, LINC02453, RPL9P24, UQCC6, AC079174.1, KCTD10, UBE3B, ARPC3, PLBD2, RNF10, LOC128071547, ENSG00000231313, CLIP1, ENSG00000289831, HCAR2, HCAR3
